Inflammatory fibroblast, Heart
Mus musculus, CellMarker 2.0

Papers: NF-κB activation in cardiac fibroblasts results in the recruitment of inflammatory Ly6C hi monocytes in pressure-overloaded hearts. Science signaling 2021 (PMID 34637330)
Tissue: Heart
Condition: normal

Marker genes (3):
- Cxcl5 (C-X-C motif chemokine ligand 5): experiment (PMID 34637330)
- Ccl7 (C-C motif chemokine ligand 7): experiment (PMID 34637330)
- Ccl2 (C-C motif chemokine ligand 2): experiment (PMID 34637330)
